ZNF516 (Homo sapiens): relations recorded in curated interaction databases

ZNF516 interacts with APEX1 (BioGRID) [PMID 34079125]; ASF1A (BioGRID) [PMID 34079125]; CSNK2B (BioGRID) [PMID 35271311]; CTBP1 (IntAct/BioGRID) [PMID 26186194, 28514442, 28947780, 31041561, 33961781, 35016035 and 1 more]; CTBP2 (IntAct/BioGRID) [PMID 28947780, 35271311]; DCAF7 (IntAct) [PMID 35016035]; DYRK1B (IntAct/BioGRID) [PMID 23602568, 32707033]; EGFR (BioGRID) [PMID 28065597]; GATA2 (IntAct/BioGRID) [PMID 35140242]; GRHL1 (IntAct) [PMID 35013237]; H3-4 (BioGRID) [PMID 12700765]; HDAC1 (IntAct/BioGRID) [PMID 23752268, 28514442, 28947780, 33961781, 34709266, 35271311]; HDAC2 (IntAct/BioGRID) [PMID 28947780, 35271311]; HYPK (BioGRID) [PMID 23272104]; IRS4 (IntAct) [PMID 28947780]; KDM1A (IntAct/BioGRID) [PMID 16079794, 28947780, 34079125, 34709266]; KLF12 (IntAct/BioGRID) [PMID 35140242]; KLF15 (IntAct/BioGRID) [PMID 35016035, 35140242]; KLF3 (IntAct/BioGRID) [PMID 35140242]; KLF4 (IntAct/BioGRID) [PMID 35140242]; KLF8 (IntAct/BioGRID) [PMID 35140242]; LCOR (IntAct/BioGRID) [PMID 28514442, 33961781]; LHX6 (IntAct/BioGRID) [PMID 35140242]; MECOM (BioGRID) [PMID 23858473]; MED23 (IntAct/BioGRID) [PMID 25281560].
ZNF516 interacts with NOL4 (BioGRID) [PMID 33961781]; NR3C1 (BioGRID) [PMID 31182584]; PAX6 (IntAct/BioGRID) [PMID 35140242]; PHF21A (BioGRID) [PMID 34709266]; POLR1G (BioGRID) [PMID 34079125]; PRDM16 (BioGRID) [PMID 33961781]; PRNP (BioGRID) [PMID 36543142]; RBBP4 (IntAct) [PMID 28947780]; RBBP7 (IntAct) [PMID 28947780]; RCOR1 (IntAct/BioGRID) [PMID 28947780, 33961781, 34709266]; S100B (BioGRID) [PMID 33961781]; SFMBT1 (IntAct/BioGRID) [PMID 24981860]; SIRT1 (IntAct) [PMID 28947780]; SLX4 (BioGRID) [PMID 37071664]; SP7 (IntAct/BioGRID) [PMID 35140242]; TEAD1 (IntAct/BioGRID) [PMID 35140242]; TIPARP (BioGRID) [PMID 35439318]; TLX1 (IntAct/BioGRID) [PMID 35140242]; TOP3B (BioGRID) [PMID 35748872]; USP9X (IntAct) [PMID 28947780]; VIRMA (BioGRID) [PMID 29507755]; VSX1 (IntAct/BioGRID) [PMID 35140242]; YTHDC1 (BioGRID) [PMID 34048709]; ZBP1 (BioGRID) [PMID 21903422]; ZBTB18 (BioGRID) [PMID 33961781].
ZNF516 interacts with ZBTB42 (IntAct/BioGRID) [PMID 28514442, 33961781]; ZEB1 (BioGRID) [PMID 34462429]; ZEB2 (IntAct) [PMID 28947780]; ZMYM2 (BioGRID) [PMID 32891193]; ZNF750 (BioGRID) [PMID 25228645].
ZNF516 is in a complex with CBX4 (CORUM) [PMID 12700765]; CDYL (CORUM) [PMID 12700765]; CTBP1 (CORUM) [PMID 12700765]; CTBP2 (CORUM) [PMID 12700765]; EHMT1 (CORUM) [PMID 12700765]; EHMT2 (CORUM) [PMID 12700765]; GSE1 (CORUM) [PMID 16079794]; HDAC1 (CORUM) [PMID 12700765, 16079794]; HDAC2 (CORUM) [PMID 12700765, 16079794]; HMG20B (CORUM) [PMID 16079794]; KDM1A (CORUM) [PMID 12700765, 16079794]; LCOR (CORUM) [PMID 12700765]; PHF21A (CORUM) [PMID 16079794]; RCOR1 (CORUM) [PMID 12700765, 16079794]; RCOR3 (CORUM) [PMID 12700765]; RREB1 (CORUM) [PMID 12700765]; ZEB1 (CORUM) [PMID 12700765]; ZEB2 (CORUM) [PMID 12700765]; ZMYM2 (CORUM) [PMID 16079794]; ZNF217 (CORUM) [PMID 12700765, 16079794].